Gene set: N-2PN degradation
Species: Homo sapiens
Database: Enrichr library Enrichr Users Contributed Lists 2020
Set type: gene lists contributed by users
Resource: https://maayanlab.cloud/Enrichr

Genes (46):
AGR2, AK6, ANKRD11, ANKRD39, BEND7, BTBD8, CCDC170, CEBPZOS, DOCK10, ELP5, FAM216A, FNDC3A, FSTL5, HOXD1, IGF2R, IL17RA, LLPH, LRIF1, LSG1, ME2, MIR100HG, MRPL39, MUS81, NECAB1, NFE2L2,
NFU1, PHF20L1, PRIM1, PRPF39, RCN2, RUMY1, RUMY2, RUMY3, RUMY4, SACK1E, STXBP1, TIMM9, TMA16, TNRC6B, U2AF1, UACA, UQCRB, USF2, VPS13D, ZNF23, ZNF670
